microRNA set: G alpha (i) signalling events
Species: Homo sapiens
Database: miEAA, miRPathDB Reactome mature

microRNAs (9):
hsa-miR-1268a, hsa-miR-1268b, hsa-miR-1178-3p, hsa-miR-6786-3p, hsa-miR-3927-5p, hsa-miR-146a-5p, hsa-miR-335-5p, hsa-miR-628-3p, hsa-miR-585-3p
